abnormal somite morphology
Xenopus tropicalis, Xenbase phenotype annotations

Any unspecified morphological anomaly of the somite, such as, for example, abnormal shape or colour.

Identifier: XPO:0101798
Synonyms: abnormal morphology of somite

Genes whose perturbation gives this phenotype (4):
- inhbb (inhibin subunit beta B): morpholino injection PMID:17112317
- cep295 (centrosomal protein 295): morpholino injection PMID:17112317
- dock7 (dedicator of cytokinesis 7): morpholino injection PMID:17112317
- pced1a (PC-esterase domain containing 1A): morpholino injection PMID:17112317
